Organism: Homo sapiens
Source: Harmonizome dataset HPO Gene-Disease Associations
Set type: phenotype
Association: gene-phenotype associations by mapping disease genes to disease phenotypes
Measurement: association by data aggregation

Genes (12):
- HOXD13 (homeobox D13)
- IHH (Indian hedgehog signaling molecule)
- LMX1B (LIM homeobox transcription factor 1 beta)
- MASP1 (MBL associated serine protease 1)
- MYH3 (myosin heavy chain 3)
- NOG (noggin)
- PIEZO2 (piezo type mechanosensitive ion channel component 2)
- RBBP8 (RB binding protein 8, endonuclease)
- TBX15 (T-box transcription factor 15)
- TNNI2 (troponin I2, fast skeletal type)
- TNNT3 (troponin T3, fast skeletal type)
- TPM2 (tropomyosin 2)

Gene set: absent phalangeal crease
Absence of one or more interphalangeal creases (i.e., of the transverse lines in the skin between the phalanges of the fingers). (Human Phenotype Ontology, HP_0006109)
Link: http://compbio.charite.de/hpoweb/showterm?id=HP:0006109
